Sciatica
Homo sapiens, DisGeNET, all sources

UMLS: C0036396
Class: Sign or Symptom

Score 0.1 to 0.3 (2):
TNFRSF1B, BLOC1S2

Score below 0.1, mostly text-mined (22):
- IL6 (interleukin 6)
- COL9A2 (collagen type IX alpha 2 chain)
- DCT (dopachrome tautomerase)
- LBP (lipopolysaccharide binding protein)
- RANBP2 (RAN binding protein 2)
- TNF (tumor necrosis factor)
- TRP-AGG2-6 (tRNA-Pro (anticodon AGG) 2-6)
- COL9A3 (collagen type IX alpha 3 chain)
- COMT (catechol-O-methyltransferase)
- CRK (CRK proto-oncogene, adaptor protein)
- MAPK14 (mitogen-activated protein kinase 14)
- DPEP1 (dipeptidase 1)
- NGF (nerve growth factor)
- MAPK1 (mitogen-activated protein kinase 1)
- TRP-TGG3-1 (tRNA-Pro (anticodon TGG) 3-1)
- TRPC3 (transient receptor potential cation channel subfamily C member 3)
- AIMP2 (aminoacyl tRNA synthetase complex interacting multifunctional protein 2)
- GRAP2 (GRB2 related adaptor protein 2)
- AHSA1 (activator of HSP90 ATPase activity 1)
- MCF2L2 (MCF.2 cell line derived transforming sequence-like 2)
- RNF19A (ring finger protein 19A, RBR E3 ubiquitin protein ligase)
- POLDIP2 (DNA polymerase delta interacting protein 2)
